# TG(18:1(11Z)/20:4(5Z,8Z,11Z,14Z)/22:4(7Z,10Z,13Z,16Z))

Organism: Homo sapiens
Source: Harmonizome dataset HMDB Metabolites of Enzymes
Set type: metabolite
Association: protein-metabolite associations by manual literature curation
Measurement: association by literature curation

Genes (34):
- APOA1 (apolipoprotein A1)
- APOA4 (apolipoprotein A4)
- APOA5 (apolipoprotein A5)
- APOB (apolipoprotein B)
- APOC3 (apolipoprotein C3)
- APOE (apolipoprotein E)
- CD36 (CD36 molecule (CD36 blood group))
- CEL (carboxyl ester lipase)
- CES1 (carboxylesterase 1)
- CETP (cholesteryl ester transfer protein)
- CPT1A (carnitine palmitoyltransferase 1A)
- CPT1B (carnitine palmitoyltransferase 1B)
- CPT2 (carnitine palmitoyltransferase 2)
- DGAT1 (diacylglycerol O-acyltransferase 1)
- DGAT2 (diacylglycerol O-acyltransferase 2)
- LIPA (lipase A, lysosomal acid type)
- LIPC (lipase C, hepatic type)
- LIPE (lipase E, hormone sensitive type)
- LIPF (lipase F, gastric type)
- LIPG (lipase G, endothelial type)
- LPL (lipoprotein lipase)
- MGLL (monoglyceride lipase)
- MOGAT1 (monoacylglycerol O-acyltransferase 1)
- MOGAT2 (monoacylglycerol O-acyltransferase 2)
- MOGAT3 (monoacylglycerol O-acyltransferase 3)
- MTTP (microsomal triglyceride transfer protein)
- P4HB (prolyl 4-hydroxylase subunit beta)
- PLB1 (phospholipase B1)
- PNLIP (pancreatic lipase)
- PNLIPRP1 (pancreatic lipase related protein 1)
- PNLIPRP2 (pancreatic lipase related protein 2 (gene/pseudogene))
- PNPLA3 (patatin like domain 3, 1-acylglycerol-3-phosphate O-acyltransferase)
- PNPLA4 (patatin like domain 4, phospholipase and triacylglycerol lipase)
- SLC27A1 (solute carrier family 27 member 1)

Link: http://www.hmdb.ca/metabolites/HMDB49483
